Gene list: Lewy neurite
Species: Homo sapiens
Database: Enrichr library Jensen COMPARTMENTS
Set type: proteins located in a subcellular compartment
Resource: http://compartments.jensenlab.org/

Genes (42):
SPTBN1, BAG5, HDC, NUB1, TOR1A, SPG11, SLC6A3, LRRK2, VAMP2, UCHL1, NPTX2, PLA2G6, SYP, ITM2B, BCHE, HSP90AA1, UCHL3, ATXN2, SNCA, SNCG, TH, YWHAQ, TARDBP, CHM, PARK7,
OPTN, SNCAIP, APCDD1, PANK2, C9orf72, WDFY2, P2RX1, C19orf12, AXL, PRKN, SYN3, DHDDS, ABI1, FBXO7, MAPT, SNCB, PINK1
